# CSNK1A1 (casein kinase 1 alpha 1)

Organism: Homo sapiens
Source: KEA3, prePPI library
Content: binding partners predicted by PrePPI

Interacting proteins (1011):
AAGAB, AAK1, ABI1, ABL1, ABL2, ACACA, ACAP2, ACBD3, ACBD6, ACTA1, ACTB, ACTG1, ACTR2, ACTR3, ACVR1, ACVR1B, ACVR1C, ACVR2A, ACVR2B, ADAM10, ADAM9, ADAP1, AGAP1, AGGF1, AKT1,
AKT2, AKT3, AKTIP, ANAPC10, ANAPC4, ANAPC5, ANK2, ANKFY1, ANKIB1, ANKLE2, ANKMY2, ANKRD10, ANKRD12, ANKRD13A, ANKRD13C, ANKRD16, ANKRD17, ANKRD28, ANKRD44, ANKRD49, ANKRD50, ANKRD52, AP3B1, AP3B2, AP3S1,
APC, APC2, APP, ARAF, ARCN1, ARFIP1, ARL8B, ARMC8, ARPC1A, ARRB2, ASB7, ATG16L1, ATM, ATP6V1D, ATXN3, AURKA, AURKB, AURKC, AXIN1, AXIN2, BACH1, BARD1, BCAS3, BCL10, BCR,
BID, BIRC2, BIRC5, BIRC6, BMPR1A, BMPR1B, BMPR2, BMX, BRAF, BRCA1, BRCA2, BRD7, BROX, BRSK2, BRWD1, BTK, BTRC, BUB1, BUB1B, BUB3, C1GALT1, CAB39, CAB39L, CABLES2, CALR,
CALU, CAMK1, CAMK1D, CAMK1G, CAMK2A, CAMK2B, CAMK2D, CAMK2G, CAMK4, CAMKK1, CAMKK2, CAND1, CANX, CAPN7, CASK, CBX1, CCNA1, CCNA2, CCNB1, CCNC, CCND1, CCND2, CCND3, CCNE1, CCNE2,
CCNF, CCNG1, CCNG2, CCNI, CCNK, CCNT1, CCNT2, CCNY, CCNYL1, CD2AP, CDC14A, CDC16, CDC23, CDC25A, CDC27, CDC40, CDC42, CDC42BPA, CDC42BPB, CDC42BPG, CDC5L, CDC6, CDC7, CDK1, CDK10,
CDK11A, CDK11B, CDK12, CDK13, CDK14, CDK17, CDK18, CDK2, CDK20, CDK3, CDK4, CDK5, CDK5R1, CDK5R2, CDK6, CDK7, CDK8, CDK9, CDKL1, CDKL2, CDKL3, CDKN2B, CDKN2D, CELSR2, CEP128,
CEP135, CEP170, CERT1, CETN2, CHD1, CHD8, CHEK1, CHEK2, CHMP1B, CHMP3, CHRM3, CHUK, CILK1, CIT, CKS1B, CKS2, CLIP1, CLK1, CLK2, CLK3, CLK4, CLTC, CNOT8, CNPPD1, COBL,
COPB1, COPB2, COPS2, COPS4, COPS5, CORO1C, CPSF6, CPSF7, CRBN, CREB1, CREM, CRK, CRKL, CRNKL1, CSDE1, CSK, CSNK1A1, CSNK1A1L, CSNK1D, CSNK1E, CSNK1G1, CSNK1G2, CSNK1G3, CSNK2A1, CSNK2A2,
CSNK2A3, CSNK2B, CTNNA1, CTNNB1, CTNND1, CTR9, CTTNBP2, CUL1, CUL3, CUL5, CYLD, DAPK1, DAPK2, DAPK3, DBR1, DCAF13, DCAF7, DCLK1, DCLK2, DDR2, DDX3X, DDX46, DDX5, DERL1, DHX37,
DHX9, DLG1, DMPK, DNAJA1, DNAJA2, DNAJC13, DR1, DSTN, DVL1P1, DVL3, DYNC1H1, DYNC1LI1, DYNC1LI2, DYNLL1, DYNLL2, DYNLT1, DYRK1A, DYRK1B, DYRK2, DYRK3, DYRK4, E2F1, EDEM3, EED, EEF1G,
EGFR, EIF2A, EIF2AK1, EIF2AK2, EIF2AK3, EIF2AK4, EIF2B5, EIF2S1, EIF2S2, EIF3M, EIF4A2, EIF4A3, EIF4G2, EIF5, ELAVL1, ELP2, EMC1, EML4, EP300, EPHA2, EPHA4, EPHA5, EPHB1, EPHB2, EPHB3,
EPHB4, EPHB6, EPM2AIP1, ERF, ERN1, ERN2, ETF1, ETNK1, EVI5, EXOC1, EXOC8, EZR, FADD, FAF2, FAM170A, FBXO32, FBXW11, FBXW2, FBXW4, FEM1A, FEM1B, FEM1C, FER, FGFR1, FGFR2,
FKBP1A, FRK, FUS, FUT8, FYN, FZD10, FZD3, FZD5, FZD6, FZR1, G3BP1, GABPA, GABPB1, GADD45A, GAK, GIN1, GIT2, GLI3, GLS, GNA11, GNA13, GNA14, GNAI2, GNAI3, GNAQ,
GNB1, GNB2, GNB4, GOLGA4, GRB10, GRB2, GRK1, GRK2, GRK3, GRK4, GRK5, GRK6, GRK7, GSC, GSK3B, GSPT1, GTF2B, GTSE1, HACE1, HBP1, HDAC1, HDAC2, HECTD1, HERC2, HERC4,
HERPUD2, HHEX, HIPK1, HIPK2, HIPK3, HIRA, HMGB1, HMGB2, HMGXB4, HMMR, HNRNPA2B1, HNRNPC, HNRNPH1, HNRNPH2, HNRNPH3, HNRNPK, HNRNPR, HNRNPU, HSP90AA1, HSP90AB1, HSP90B1, HSPA2, HSPA4, HSPA5, HSPA8,
IBTK, IGF1R, IKBKB, IKBKE, ILK, INSR, INTS13, INVS, IRAK1, IRAK4, IRS1, ITCH, ITGA4, ITGB1, ITK, JAK1, JAK2, JAK3, JUN, JUP, KALRN, KATNB1, KBTBD2, KIDINS220, KIF23,
KIF2A, KIF5B, KIT, KLHL12, KLHL28, KPNA1, KPNA2, KPNA4, KPNA6, KPNB1, KRAS, LARP4, LARS1, LATS1, LATS2, LGALS3, LIG4, LIMK1, LIMK2, LIN7C, LLGL2, LMTK2, LRP5, LRP6, LRPPRC,
LRRK1, LRRK2, LYN, MACF1, MAD2L2, MAK, MALT1, MAP2K1, MAP2K2, MAP2K3, MAP2K4, MAP2K5, MAP2K6, MAP2K7, MAP3K1, MAP3K11, MAP3K12, MAP3K13, MAP3K14, MAP3K19, MAP3K2, MAP3K20, MAP3K21, MAP3K3, MAP3K4,
MAP3K5, MAP3K6, MAP3K7, MAP3K8, MAP4K1, MAP4K2, MAP4K3, MAP4K4, MAP4K5, MAPK1, MAPK11, MAPK14, MAPK3, MAPK4, MAPK6, MAPK8, MAPK9, MAPKAPK2, MAPKAPK3, MAPKAPK5, MAPRE1, MAPRE2, MAPRE3, MAPT, MARK1,
MARK2, MARK3, MARK4, MAST1, MAST2, MAST3, MAST4, MASTL, MATK, MATR3, MAU2, MDM2, MDM4, MELK, MERTK, MESD, MET, MFAP3, MIB1, MIER1, MINK1, MIS18BP1, MKLN1, MKNK1, MKNK2,
MRPS10, MSH6, MSN, MTPN, MYCBP2, MYH10, MYH9, MYL6B, MYO18A, MZT2A, MZT2B, NAA50, NANOG, NANOGP8, NBAS, NBN, NCK1, NCOR1, NDUFA9, NEDD1, NEDD9, NEK1, NEK11, NEK2, NEK3,
NEK4, NEK6, NEK7, NEK8, NEK9, NFATC3, NFKB1, NFKBIA, NFKBIZ, NIM1K, NIN, NKTR, NLK, NOLC1, NOTCH1, NOTCH2, NRAS, NRBP1, NRBP2, NSMAF, NTRK1, NUAK1, NUAK2, NUCLEOLIN, NUDC,
NUDT12, NUMA1, NUMB, NUP37, NUP43, NUS1, OCLN, OSTF1, OXSR1, PABPC1, PABPC3, PAFAH1B1, PAK1, PAK2, PAK3, PAK4, PAK5, PAK6, PAN3, PAPOLA, PARD6B, PARD6G, PBK, PBRM1, PCM1,
PDCD10, PDCD6IP, PDE4D, PDGFC, PDGFRA, PDGFRB, PDPK1, PDPK2P, PDS5B, PEAK1, PHIP, PHKG1, PHKG2, PHLPP1, PIK3CA, PIK3CB, PIK3R4, PIM1, PIM2, PIM3, PIP5K1A, PKMYT1, PKN1, PKN2, PKN3,
PLA2G6, PLEKHA3, PLEKHB2, PLEKHF2, PLK1, PLK2, PLK3, PLK4, PLPP3, PLRG1, POMK, PPM1A, PPP1CA, PPP1CB, PPP1CC, PPP1R12A, PPP1R12B, PPP1R14A, PPP1R16A, PPP1R2, PPP2CA, PPP2CB, PPP2R1A, PPP2R5A, PPP2R5C,
PPP3CA, PPP4R1, PPP5C, PPP6C, PPWD1, PRKAA1, PRKAA2, PRKAB1, PRKAB2, PRKACA, PRKACB, PRKACG, PRKAR1A, PRKAR1B, PRKAR2A, PRKCA, PRKCB, PRKCD, PRKCE, PRKCG, PRKCH, PRKCI, PRKCQ, PRKCZ, PRKD1,
PRKD2, PRKD3, PRKG1, PRKG2, PRKN, PRKX, PRKY, PRP4K, PRPF4, PRRC1, PSEN2, PSKH2, PSMA3, PSMB2, PSMD1, PSMD10, PSMD12, PSMD14, PSMD4, PSMD6, PSMD7, PSMG2, PTBP3, PTEN, PTK2,
PTK2B, PTK6, PTPN11, PWP1, PXK, PYGO1, PYGO2, RAB10, RAB11A, RAB14, RAB35, RAB5A, RAB8A, RAB8B, RAC1, RAC2, RAC3, RAD1, RAD21, RAD23B, RAD50, RAF1, RALA, RALB, RAN,
RAP1B, RASA1, RASA2, RASAL2, RB1, RBBP4, RBM17, RBM22, RBM25, RBM27, RBM39, RBM7, RBPMS, RCC1, REPS1, RET, RHOA, RHOB, RIOK1, RIOK2, RIOK3, RIPK1, RIPK2, RNASEL, RND3,
RNF146, RNF4, ROCK1, ROCK2, ROR1, ROR2, RPA1, RPA2, RPA3, RPL15, RPL24, RPL5, RPL9, RPS4X, RPS6, RPS6KA1, RPS6KA2, RPS6KA3, RPS6KA4, RPS6KA5, RPS6KA6, RPS6KB1, RPS6KB2, RPS6KC1, RPS8,
RRAGC, RSPRY1, RUNX1T1, RYK, SACK1B, SACK1D, SACK1G, SACK1H, SBDS, SBK2, SCYL2, SCYL3, SEC13, SEC16A, SEC23A, SEC23B, SEC24A, SEC24C, SEC24D, SEC31A, SEH1L, SENP5, SEPTIN10, SEPTIN2, SEPTIN7,
SFPQ, SGK1, SGK3, SH3KBP1, SHQ1, SIAH2, SIK1, SIK2, SIK3, SIN3A, SIRT1, SKIC8, SLC18A2, SLC25A24, SLC25A5, SLC25A6, SLC30A5, SLK, SLMAP, SMAD3, SMARCA5, SMC2, SMC3, SMC4, SMPD3,
SMU1, SNCA, SNRK, SNRNP40, SNX13, SNX22, SNX24, SNX6, SOCS4, SOS2, SOX2, SOX7, SPAST, SPATA46, SPECC1L, SPOPL, SPTAN1, SPTBN1, SRC, SREK1, SRMS, SRP9, SRPK1, SRPK2, SRSF1,
SRSF10, SRSF3, STAG1, STAM2, STAT1, STAT3, STAT5B, STK11, STK16, STK17A, STK17B, STK24, STK25, STK26, STK3, STK31, STK32A, STK32B, STK32C, STK33, STK35, STK36, STK38, STK38L, STK39,
STK4, STK40, STRADA, STRADB, STRAP, STRN, STT3B, STYK1, SUGT1, SUMO1, SUMO2, SYK, SYNCRIP, SYT11, SYT9, TAF1L, TANC1, TAOK1, TAOK2, TAOK3, TARS1, TAX1BP3, TBCK, TBK1, TBL1X,
TBL1XR1, TCF7L2, TEC, TENT2, TENT4B, TERF1, TEX264, TGFBR1, TGFBR2, THOC3, THUMPD1, TIAM1, TLE1, TLE2, TLE3, TLE4, TLK1, TLK2, TNFRSF1A, TNFRSF1B, TNIK, TNK2, TNKS, TNKS2, TNNI3K,
TOP1, TP53, TP53BP2, TP53RK, TRAF6, TRIB1, TRIB2, TRIB3, TRIM23, TRIM28, TRIO, TSC2, TSG101, TSSK1B, TSSK6, TTBK1, TTBK2, TTK, TUBB, TUBB1, TUBB2A, TUBB2B, TXK, UBA6, UBD,
UBE2B, UBE2D1, UBE2D2, UBE2D3, UBE2H, UBE2I, UBE2K, UBE2L3, UBE2N, UBE2Q2, UBQLN1, UBR2, UBTD2, UFM1, UHMK1, ULK1, ULK2, ULK4, UNC45A, USP34, USP7, USP9X, VAV3, VCAM1, VCP,
VPS4B, VRK1, VRK2, VRK3, WDFY1, WDR1, WDR11, WDR12, WDR19, WDR20, WDR3, WDR33, WDR36, WDR43, WDR47, WDR48, WDR5, WDR5B, WDR7, WDR70, WEE1, WEE2, WNK1, XPO1, XRCC6,
YEATS4, YES1, YWHAB, YWHAE, YWHAG, YWHAH, YWHAQ, YWHAZ, ZBTB33, ZDHHC17, ZNF618
